# Diltiazem hydrochloride

Organism: Homo sapiens
Source: DSigDB
Evidence: PubChem bioassay activity

Targets (3):
- ABCB1 (ATP binding cassette subfamily B member 1)
- EHMT2 (euchromatic histone lysine methyltransferase 2): Potency 3.1623 uM
- SLC12A5 (solute carrier family 12 member 5)
